Set: disassembly of the destruction complex and recruitment of AXIN to the membrane
Species: Homo sapiens
Database: Harmonizome dataset Reactome Pathways
Link: http://www.reactome.org/PathwayBrowser/#/R-HSA-4641262
Set type: pathway
Association: protein-pathway associations from curated pathways
Measurement: association by literature curation

Genes (31):
PPP2CB, AXIN1, CTNNB1, AMER1, CAV1, PPP2R5D, FRAT1, FZD5, PPP2R1B, WNT1, FRAT2, PPP2R5E, WNT8B, DVL2, LRP5, WNT3A, PPP2R5B, DVL3, CSNK1A1, LRP6, PPP2R1A, FZD1, WNT8A, CSNK1G2, FZD2,
PPP2R5A, GSK3B, PPP2CA, APC, DVL1, PPP2R5C
